thymus development
Danio rerio, FishEnrichr library Phenotype GeneRIF Predicted zscore

Set type: genes predicted for the term from their co-expression with genes already linked to it

Genes (82):
- ahctf1 (AT-hook containing transcription factor 1)
- ahr2 (aryl hydrocarbon receptor 2)
- aspm (assembly factor for spindle microtubules)
- atp7a (ATPase copper transporting alpha)
- brca2 (BRCA2 DNA repair associated)
- cap1 (cyclase associated actin cytoskeleton regulatory protein 1)
- cdh1 (cadherin 1, type 1, E-cadherin (epithelial))
- cdt1 (chromatin licensing and DNA replication factor 1)
- cebp1 (CCAAT/enhancer binding protein (C/EBP) 1)
- cebpa (CCAAT enhancer binding protein alpha)
- cnn2 (calponin 2)
- cnp (2',3'-cyclic nucleotide 3' phosphodiesterase)
- cnr2 (cannabinoid receptor 2)
- ctnna1 (catenin alpha 1)
- cxadr (CXADR cell adhesion molecule)
- dock1 (dedicator of cytokinesis 1)
- dock5 (dedicator of cytokinesis 5)
- dtl (denticleless E3 ubiquitin protein ligase adapter)
- dusp6 (dual specificity phosphatase 6)
- e2f1 (E2F transcription factor 1)
- eepd1 (endonuclease/exonuclease/phosphatase family domain containing 1)
- fgfr1a (fibroblast growth factor receptor 1a)
- flii (FLII actin remodeling protein)
- fn1a (fibronectin 1a)
- gfpt1 (glutamine--fructose-6-phosphate transaminase 1)
- grna (granulin a)
- gspt1l (G1 to S phase transition 1, like)
- heatr1 (HEAT repeat containing 1)
- ifi30a (IFI30 lysosomal thiol reductase a)
- irag2 (inositol 1,4,5-triphosphate receptor associated 2)
- itgav (integrin subunit alpha V)
- itpr3 (inositol 1,4,5-trisphosphate receptor, type 3)
- jmjd6 (jumonji domain containing 6, arginine demethylase and lysine hydroxylase)
- lgals2a (galectin 2a)
- llgl2 (LLGL scribble cell polarity complex component 2)
- lyn (LYN proto-oncogene, Src family tyrosine kinase)
- mid1ip1l (MID1 interacting protein 1, like)
- mmp25b (matrix metallopeptidase 25b)
- mpx (myeloid-specific peroxidase)
- mtmr8 (myotubularin related protein 8)
- myb (MYB proto-oncogene, transcription factor)
- myh9a (myosin, heavy chain 9a, non-muscle)
- ncapd2 (non-SMC condensin I complex, subunit D2)
- notch2 (notch receptor 2)
- npc1 (Niemann-Pick disease, type C1)
- npsn (nephrosin)
- nucleolin (nucleolin multifunctional protein)
- nus1 (NUS1 dehydrodolichyl diphosphate synthase subunit)
- pak4 (p21 protein (Cdc42/Rac)-activated kinase 4)
- piezo1 (piezo type mechanosensitive ion channel component 1 (Er blood group))
- plxnb2a.1 (plexin b2a, tandem duplicate 1)
- pomca (proopiomelanocortin a)
- porcnl (porcupine O-acyltransferase like)
- prl (prolactin)
- pwp2h (PWP2 small subunit processome component)
- rab8a (RAB8A, member RAS oncogene family)
- rac2 (Rac family small GTPase 2)
- racgap1 (Rac GTPase activating protein 1)
- rasgrp4 (RAS guanyl releasing protein 4)
- rgs2 (regulator of G protein signaling 2)
- rnf213a (ring finger protein 213a)
- rock2a (rho-associated, coiled-coil containing protein kinase 2a)
- sass6 (SAS-6 centriolar assembly protein)
- scinlb (scinderin like b)
- slc3a2a (solute carrier family 3 member 2a)
- smtlb (somatolactin beta)
- sox19b (SRY-box transcription factor 19b)
- spi1b (Spi-1 proto-oncogene b)
- st14a (ST14 transmembrane serine protease matriptase a)
- stat3 (signal transducer and activator of transcription 3 (acute-phase response factor))
- stat5a (signal transducer and activator of transcription 5a)
- stat6 (signal transducer and activator of transcription 6, interleukin-4 induced)
- tcf3a (transcription factor 3a)
- tnfrsf1a (tumor necrosis factor receptor superfamily, member 1a)
- tnpo2a (transportin 2a)
- top2a (DNA topoisomerase II alpha)
- tpcn2 (two pore segment channel 2)
- trpv1 (transient receptor potential cation channel, subfamily V, member 1)
- uhrf1 (ubiquitin-like with PHD and ring finger domains 1)
- vangl2 (VANGL planar cell polarity protein 2)
- vclb (vinculin b)
- znf574 (zinc finger protein 574)
